Gene list: Sucla2
Species: Homo sapiens
Database: Harmonizome dataset DisGeNET Gene-Disease Associations
Description: succinate-CoA ligase, ADP-forming, beta subunit. Succinyl-CoA synthetase (SCS) is a mitochondrial matrix enzyme that acts as a heterodimer, being composed of an invariant alpha subunit and a substrate-specific beta subunit. The protein encoded by this gene is an ATP-specific SCS beta subunit that dimerizes with the SCS alpha subunit to form SCS-A, an essential component of the tricarboxylic acid cycle. SCS-A hydrolyzes ATP to convert succinate to succinyl-CoA. Defects in this gene are a cause of myopathic mitochondrial DNA depletion syndrome. A pseudogene of this gene has been found on chromosome 6. [provided by RefSeq, Jul 2008] (NCBI Entrez Gene Database, 8803)
Link: https://www.disgenet.org/browser/0/1/0/C3811915
Set type: disease
Association: gene-disease associations curated from genetic association studies
Measurement: genetic association by data aggregation from genome-wide association and other genetic association studies

Genes (3):
- SUCLA2 (succinate-CoA ligase ADP-forming subunit beta)
- SUCLG1 (succinate-CoA ligase GDP/ADP-forming subunit alpha)
- XDH (xanthine dehydrogenase)
